Organism: Homo sapiens
Source: Enrichr library Rummagene signatures
Set type: gene sets mined from supplementary tables of open-access papers
Resource: https://rummagene.com/

Labelled down (385):
ABCG1, ABHD4, ACSS2, ADAM22, ADAMTSL5, ADORA2B, AGAP2, AGBL2, AGO4, AHNAK, ALDH3A2, ALDOC, ANKH, ANKMY2, ANKRD13D, ANKRD39, ANKZF1, ANTXR2, AOAH, APBB1IP, APOBEC3B, APOBEC3D, APOBEC3F, APOBEC3G, APOBEC3H,
ARHGAP12, ARHGAP21, ARHGDIB, ARHGEF11, ARHGEF6, ARHGEF7, ARL3, ARL6IP5, ARNT, ARRB1, ARRDC3, ATG14, ATG9B, ATP2A3, ATP6V0E2, ATP9B, ATXN7L1, AXIN2, BAD, BCL2L1, BCR, BEX3, BMF, CALHM2, CAPN1,
CAPN12, CARHSP1, CCDC112, CCDC134, CCDC191, CCND1, CCNG2, CD4, CD84, CDC14B, CDC14C, CENPK, CEP170, CEP19, CEP250, CEP97, CFAP44, CHKA, CHRM3, CILK1, CNPY4, CORO1B, COTL1, CPT1B, CR2,
CRTAM, CRY1, CTDSP2, CTNNA1, CTNNAL1, CTSD, CTSF, CYB5R5, CYREN, DBNDD2, DEPDC7, DGKZ, DHRS1, DHRS13, DHRS4, DHRS4L1, DHRS4L2, DHX57, DIP2A, DMXL2, DNAJB2, DNAJC1, DNASE1L1, DNTT, DOCK11,
DOK2, DOK6, DPEP2, DPYSL2, DRC2, DZIP3, ECRG4, EHMT2, EIF2AK3, EPAS1, EPB41, EPHB6, ERGIC1, ERRFI1, ERVFRD-1, ESPL1, EVI2A, EVI2B, FAHD2A, FAHD2B, FBXL16, FBXO34, FCGRT, FEM1A, FHL2,
FLII, FLNA, FLNB, FLOT2, FMNL1, FRMD6, FRY, FXYD7, FYN, GABARAP, GABBR1, GAL3ST4, GCNT4, GFI1, GLIPR1, GLMP, GNB5, GNG4, GNPTAB, GPATCH11, GPR160, GPR174, GPR18, GRAMD1A, GRK3,
GSDME, H1-3, H1-4, H2AJ, HABP4, HAL, HCST, HEATR5A, HEMGN, HIP1R, HLA-DMA, HLA-DMB, HMGB2, HOPX, HPCAL4, HSBP1L1, HSPB1, ICOSLG, IDH1, IER3, IFNAR2, IGF2R, IKBKE, IMPDH1, INSR,
IRAG2, IRGQ, ITGB2, ITGB7, ITM2A, ITM2C, JAML, KCNMB4, KIAA1671, KLHL24, KLHL3, KRT2, KRT72, KRT73, KYAT1, LAPTM5, LIG1, LIMK2, LITAF, LMLN, LPCAT2, LPXN, LRRC2, LRRC8A, LRRN3,
LRTOMT, LSP1, MAGEH1, MAP2K1, MAP2K6, MAP4K2, MAP6D1, MARF1, MAST4, MBNL2, MCCC1, MCTP1, MDFIC, MED15, MEGF6, MEI1, MGAT5, MID2, MKI67, MOAP1, MORC2, MPP7, MPZL3, MXD4, MYADM,
MYO18A, MYO1C, MYO1F, N4BP2, NAP1L2, NBEAL1, NCKAP1, NDRG1, NDRG2, NELL2, NFIA, NIN, NISCH, NLRP3, NRCAM, NUCB2, NUP210, ORC1, OSBPL2, OSBPL3, P2RY10, PACSIN2, PAG1, PAM, PBXIP1,
PCYOX1, PDE7A, PDGFB, PEAK1, PECR, PEX11A, PFKL, PHC1, PHF2, PIK3CD, PIK3CG, PINK1, PIP4K2B, PKIA, PKIG, PLAG1, PLEKHA1, PLXDC1, PLXNC1, PORCN, POU2AF1, POU6F1, PPM1M, PPP1R15A, PPP2R5A,
PPP3CA, PRCP, PRKCB, PSTPIP1, PTPN22, PTPN7, RAB40A, RAB40AL, RAB40B, RAI2, RANBP2, RASA1, REL, RFLNB, RGS16, RHBDD2, RLN1, RLN2, RNF125, RNF166, RNF168, RNF44, RNPEPL1, RPS6KA2, RRAS,
RTL8A, RTL8B, RTL8C, RWDD2A, S100A4, SANBR, SCLY, SEC14L2, SEC61A2, SELENON, SIGIRR, SLC16A10, SLC25A42, SLC25A53, SLC35E3, SLC35G2, SLC39A8, SMAD3, SMIM14, SNTB2, SNX14, SNX9, SOX4, SPATA6L, SPTBN1,
SSBP2, ST3GAL1, ST8SIA4, STARD4, STK39, SWAP70, SYNGR1, SYTL1, TBC1D10C, TBC1D8, TBL1X, TBL1Y, TCEA3, TECPR1, TENM1, TET1, TEX2, TGFBR1, THRA, TIPE2, TJP2, TMC8, TMEM107, TMEM14A, TMEM154,
TMEM256, TMEM45B, TMEM71, TMEM9, TMOD1, TNFRSF1B, TOMT, TOP2B, TPRG1, TRAF3IP3, TRAF5, TRIM52, TSC22D1, UBL3, UCP2, UNC13D, VAMP1, VDR, VGLL4, VIPR1, VSIG4, WDHD1, WDR37, WDR54, WNT7A,
ZBTB38, ZDBF2, ZDHHC7, ZNF182, ZNF217, ZNF483, ZNF711, ZNF8, ZNF827, ZSCAN22

Gene list: PMC7605554-media-2.xlsx-DEGs Specific For Each Wave-Intermediate Down CD4 Specific
Study: PMC7605554
